GO term: respiratory chain complex IV assembly
Species: Candida albicans SC5314
Database: Gene Ontology annotations
Description: The aggregation, arrangement and bonding together of a set of components to form respiratory chain complex IV (also known as cytochrome c oxidase), the terminal member of the respiratory chain of the mitochondrion and some aerobic bacteria. Cytochrome c oxidases are multi-subunit enzymes containing from 13 subunits in the mammalian mitochondrial form to 3-4 subunits in the bacterial forms.
Identifier: GO:0008535
Synonyms: cytochrome c oxidase complex assembly
Parent terms: is a cytochrome complex assembly
Child terms with annotated genes: mitochondrial respiratory chain complex IV assembly (18)
Aspect: biological process
Evidence codes: IEA electronic annotation

Genes annotated directly (1):
- SCO1 (Cu-binding protein): acts upstream of or within, IEA

Further genes annotated to more specific terms (17):
- CAALFM_C108610CA (uncharacterized protein)
- CAALFM_CR10760CA (uncharacterized protein)
- MSS51 (Mss51p)
- SHY1 (Shy1p)
- PET100 (Pet100p)
- CAALFM_C300620CA (uncharacterized protein)
- COX19 (Cox19p)
- CAALFM_C301540WA (uncharacterized protein)
- CAALFM_C602460CA (uncharacterized protein)
- CAALFM_CR10280WA (uncharacterized protein)
- CAALFM_C701610WA (uncharacterized protein)
- CAALFM_C404130WA (uncharacterized protein)
- CAALFM_C504620CA (membrane insertase)
- COX17 (copper metallochaperone)
- CAALFM_C106840CA (uncharacterized protein)
- CAALFM_C702480WA (uncharacterized protein)
- CAALFM_C301090WA (uncharacterized protein)
